# polydeoxyribonucleotide kinase activity

Organism: Mus musculus
Source: miEAA, miRPathDB GO Molecular function mature

microRNAs (1):
- mmu-miR-874-3p
